mitochondrial complex IV deficiency nuclear type 2
Rattus norvegicus, Rat Genome Database disease ontology annotations

A COX deficiency, infantile mitochondrial myopathy that has material basis in compound heterozygous mutation in the SCO2 gene on chromosome 22q13.

Identifier: DOID:0080357
Synonyms: CEMCOX1; fatal infantile cardioencephalomyopathy due to cytochrome c oxidase deficiency 1; fatal infantile cytochrome c oxidase deficiency with cardioencephalomyopathy; MC4DN2
Parent terms: is a COX deficiency, infantile mitochondrial myopathy; is a autosomal recessive disease
Evidence codes: ISO sequence orthology

Genes annotated directly (3):
- Coa5 (cytochrome C oxidase assembly factor 5): ISO from CTD
- Coa6 (cytochrome c oxidase assembly factor 6): ISO from CTD
- Cox15 (cytochrome c oxidase assembly factor COX15): ISO from CTD
